microRNA set: snoRNA guided rRNA pseudouridine synthesis (GO:0000454)
Species: Homo sapiens
Database: miEAA, GO Annotations indirect mature

microRNAs (4):
- hsa-let-7b-5p
- hsa-miR-124-3p
- hsa-miR-155-5p
- hsa-miR-615-3p
